DMXL1 (Homo sapiens): relations recorded in MSigDB transcription factor motif sets

DMXL1 has its expression controlled by FOXO4; HNF1A; LEF1; MEIS1; MYOD1; SMAD1; SP1; TCF3; TCF4; ZEB1.